# male gamete generation (GO:0048232)

Organism: Homo sapiens
Source: miEAA, GO Annotations indirect mature

microRNAs (76):
hsa-miR-122-5p hsa-miR-1225-3p hsa-miR-1233-3p hsa-miR-1247-3p hsa-miR-1267 hsa-miR-1285-5p hsa-miR-1297 hsa-miR-1304-3p hsa-miR-143-5p hsa-miR-144-3p hsa-miR-148b-5p hsa-miR-155-5p hsa-miR-16-1-3p hsa-miR-193b-3p hsa-miR-1976 hsa-miR-20a-3p hsa-miR-216a-5p hsa-miR-26a-5p hsa-miR-26b-5p hsa-miR-3120-5p hsa-miR-3135b hsa-miR-3136-5p hsa-miR-3606-3p hsa-miR-3652 hsa-miR-3658
hsa-miR-3664-5p hsa-miR-367-5p hsa-miR-3677-5p hsa-miR-374a-5p hsa-miR-4266 hsa-miR-4277 hsa-miR-4279 hsa-miR-4423-5p hsa-miR-4430 hsa-miR-4439 hsa-miR-4460 hsa-miR-4465 hsa-miR-4639-3p hsa-miR-4683 hsa-miR-4695-5p hsa-miR-4711-3p hsa-miR-4722-3p hsa-miR-4727-3p hsa-miR-4762-5p hsa-miR-4768-3p hsa-miR-4779 hsa-miR-504-3p hsa-miR-513a-3p hsa-miR-513c-3p hsa-miR-544a
hsa-miR-5680 hsa-miR-5698 hsa-miR-574-5p hsa-miR-584-3p hsa-miR-6499-3p hsa-miR-6501-5p hsa-miR-6513-3p hsa-miR-665 hsa-miR-6727-3p hsa-miR-6747-3p hsa-miR-6791-3p hsa-miR-6794-3p hsa-miR-6807-5p hsa-miR-6829-3p hsa-miR-6840-3p hsa-miR-6867-5p hsa-miR-6874-3p hsa-miR-6888-3p hsa-miR-6888-5p hsa-miR-6894-5p hsa-miR-744-3p hsa-miR-7856-5p hsa-miR-8062 hsa-miR-892a hsa-miR-943
hsa-miR-99a-5p
